# purine nucleotide import into lysosome

Organism: Bos taurus
Source: Gene Ontology annotations
Aspect: biological process
Evidence codes: IEA electronic annotation

The directed import of purine nucleotide from the cytosol, across the lysosomal membrane, into the lysosome.

Genes annotated directly (1):
- SLC17A9 (solute carrier family 17 member 9): involved in, IEA

Identifier: GO:0141013
Parent terms: is a lysosomal transport; is a vacuolar transmembrane transport; is a purine-containing compound transmembrane transport
